regulation of Fas signaling pathway (GO:1902044)
Mus musculus, miEAA, GO Annotations indirect mature

microRNAs (6):
- mmu-miR-181a-5p
- mmu-miR-329-3p
- mmu-miR-342-3p
- mmu-miR-362-3p
- mmu-miR-377-3p
- mmu-miR-9-5p
